Organism: Homo sapiens
Source: DisGeNET, all sources
Class: Disease or Syndrome

Score 0.3 or more (18):
GNRHR, FGFR1, TAC3, TACR3, POLR3B, GNRH1, CHD7, WDR11, AXL, FGF17, SRA1, CCDC141, DUSP6, SEMA3E, FLRT3, IL17RD, SPRY4, FEZF1

Score 0.1 to 0.3 (9):
- ANOS1 (anosmin 1)
- PROKR2 (prokineticin receptor 2)
- FGF8 (fibroblast growth factor 8)
- HS6ST1 (heparan sulfate 6-O-sulfotransferase 1)
- PNPLA6 (patatin like domain 6, lysophospholipase)
- BBS9 (Bardet-Biedl syndrome 9)
- RNF216 (ring finger protein 216)
- KISS1R (KISS1 receptor)
- UBA6-DT (UBA6 divergent transcript)

Score below 0.1, mostly text-mined (55):
PROK2 IHH KISS1 NELL1 SERPINA4 NSMF RUNX3 GLI1 P2RY12 ADRA1A ADRA2B ACAN NR0B1 AMH FASLG BGLAP BRS3 CTNNB1 DDOST EDNRA EGFR EMX1 ESR1 NR5A1 GPR42
IL2 LIF NDN NFATC1 SIX6 PCSK1 PIN1 PLXNA1 MAPK3 MAPK8 BRD2 SSTR4 FZD4 SEMA7A HESX1 LPAR2 CXCR6 MCF2L LPAR3 ACKR3 LGR6 SOX17 MRGPRX3 MRGPRX4 GPR151
OXER1 GPRC6A MRGPRX1 VN1R17P GPR166P

Disease: Idiopathic hypogonadotropic hypogonadism
UMLS: C0342384
